Organism: Homo sapiens
Source: miEAA, miRWalk GO mature

microRNAs (3):
hsa-miR-339-5p, hsa-miR-26b-5p, hsa-miR-346

microRNA set: GO0052658 inositol 1 4 5 trisphosphate 5 phosphatase activity
